Organism: Homo sapiens
Source: CellMarker 2.0
Tissue: Bronchus
Condition: normal

Marker genes (13):
- TSLP (thymic stromal lymphopoietin): experiment (PMID 33039479)
- IL18 (interleukin 18): reported as IL-18; experiment (PMID 33039479)
- TGF-β1: experiment (PMID 33039479)
- IL27 (interleukin 27): reported as IL-27; experiment (PMID 33039479)
- CCL5 (C-C motif chemokine ligand 5): experiment (PMID 33039479)
- CCL2 (C-C motif chemokine ligand 2): experiment (PMID 33039479)
- IL6 (interleukin 6): reported as IL-6; experiment (PMID 33039479)
- IL-1β: experiment (PMID 33039479)
- IL-1α: experiment (PMID 33039479)
- IFN-γ: experiment (PMID 33039479)
- CCL24 (C-C motif chemokine ligand 24): experiment (PMID 33039479)
- TNF (tumor necrosis factor): experiment (PMID 33039479)
- TGF-β2: experiment (PMID 33039479)

Cell type: Immune cell, Bronchus
Cell Ontology: CL:0000738
Papers: Single-cell transcriptomic analysis reveals key immune cell phenotypes in the lungs of patients with asthma exacerbation. The Journal of allergy and clinical immunology 2020 (PMID 33039479)
